Organism: Homo sapiens
Source: Human Phenotype Ontology gene annotations

Genes with this phenotype in their diseases (8):
- HAMP (hepcidin antimicrobial peptide): HJV or HAMP-related hemochromatosis (ORPHA:79230, very frequent)
- SKIC2 (SKI2 subunit of superkiller complex): Trichohepatoenteric syndrome (ORPHA:84064, occasional)
- HJV (hemojuvelin BMP co-receptor): HJV or HAMP-related hemochromatosis (ORPHA:79230, very frequent)
- BMP6 (bone morphogenetic protein 6): Symptomatic form of HFE-related hemochromatosis (ORPHA:465508, very frequent)
- HFE (homeostatic iron regulator): Symptomatic form of HFE-related hemochromatosis (ORPHA:465508, very frequent)
- HBB (hemoglobin subunit beta): Beta-thalassemia intermedia (ORPHA:231222, frequent); Unstable beta globin chain variant disease (ORPHA:231226, occasional); Beta-thalassemia major (ORPHA:231214, frequent)
- ALAS2 (5'-aminolevulinate synthase 2): X-linked sideroblastic anemia (ORPHA:75563, very frequent)
- SKIC3 (SKI3 subunit of superkiller complex): Trichohepatoenteric syndrome (ORPHA:84064, occasional); trichohepatoenteric syndrome 1 (OMIM:222470)

Further genes annotated to more specific terms (22):
- FOXP1 (forkhead box P1)
- WAS (WASP actin nucleation promoting factor)
- FTL (ferritin light chain)
- SLC30A10 (solute carrier family 30 member 10)
- RACGAP1 (Rac GTPase activating protein 1)
- TFR2 (transferrin receptor 2)
- BMP2 (bone morphogenetic protein 2)
- KIF23 (kinesin family member 23)
- BCS1L (BCS1 ubiquinol-cytochrome c reductase complex chaperone)
- CARD9 (caspase recruitment domain family member 9)
- PIGA (phosphatidylinositol glycan anchor biosynthesis class A)
- SLC11A2 (solute carrier family 11 member 2)
- SLC40A1 (solute carrier family 40 member 1)
- TRNT1 (tRNA nucleotidyl transferase 1)
- SLC25A38 (solute carrier family 25 member 38)
- COL7A1 (collagen type VII alpha 1 chain)
- PKLR (pyruvate kinase L/R)
- CP (ceruloplasmin)
- FTH1 (ferritin heavy chain 1)
- ABCD3 (ATP binding cassette subfamily D member 3)
- TMPRSS6 (transmembrane serine protease 6)
- STEAP3 (STEAP3 metalloreductase)

Phenotype: Abnormality of iron homeostasis
An abnormality of the homeostasis (concentration) of iron cation.
Identifier: HP:0011031
Parent terms: is a Abnormal circulating transition element cation concentration
Child terms with annotated genes: Abnormal total iron binding capacity (4); Abnormal circulating iron concentration (22); Abnormal transferrin saturation (16)
